# mir-23

Organism: Sus scrofa
Source: miEAA, miRBase Family precursor

microRNAs (2):
ssc-mir-23a, ssc-mir-23b
